GO term: positive regulation of interleukin-2 production
Species: Canis lupus familiaris
Database: Gene Ontology annotations
Description: Any process that activates or increases the frequency, rate, or extent of interleukin-2 production.
Identifier: GO:0032743
Synonyms: positive regulation of IL-2 production; up regulation of interleukin-2 production; up-regulation of interleukin-2 production; upregulation of interleukin-2 production
Parent terms: is a positive regulation of cytokine production; is a regulation of interleukin-2 production
Regulates: positively regulates interleukin-2 production
Aspect: biological process
Evidence codes: IEA electronic annotation

Genes annotated directly: involved in, IEA (13):
ANXA1, CARD11, CCR2, CD28, IL1B, MALT1, PLCG2, PNP, PRKD2, PTPRC, RUNX1, STOML2, TRAF2
